# medium-chain fatty acid biosynthetic process

Organism: Gallus gallus
Source: Gene Ontology annotations
Aspect: biological process
Evidence codes: IBA biological aspect of ancestor; IEA electronic annotation

The chemical reactions and pathways resulting in the formation of a medium-chain fatty acid. A medium-chain fatty acid has an aliphatic tail containing 6 to 12 carbons.

Genes annotated directly (6):
- ABHD1 (abhydrolase domain containing 1): involved in, IBA
- ACOT7 (acyl-CoA thioesterase 7): involved in, IEA
- OXSM (3-oxoacyl-ACP synthase, mitochondrial): involved in, IEA
- ABHD3 (abhydrolase domain containing 3): involved in, IBA
- OLAH (oleoyl-ACP hydrolase): involved in, IEA
- ABHD2 (abhydrolase domain containing 2): involved in, IBA

Identifier: GO:0051792
Synonyms: medium chain fatty acid biosynthesis; medium chain fatty acid biosynthetic process; medium-chain fatty acid anabolism; medium-chain fatty acid biosynthesis; medium-chain fatty acid formation; medium-chain fatty acid synthesis
Parent terms: is a fatty acid biosynthetic process; is a medium-chain fatty acid metabolic process
